mRNA 5'-cap (guanine-N7-)-methyltransferase activity
Danio rerio, Gene Ontology annotations

Catalysis of the reaction: S-adenosyl-L-methionine + G(5')pppR-RNA = S-adenosyl-L-homocysteine + m7G(5')pppR-RNA. m7G(5')pppR-RNA is mRNA containing an N7-methylguanine cap; R may be guanosine or adenosine.

Identifier: GO:0004482
Parent terms: is a N-methyltransferase activity; is a mRNA methyltransferase activity
Aspect: molecular function
Evidence codes: IBA biological aspect of ancestor; IEA electronic annotation; ISS sequence or structural similarity

Genes annotated directly (1):
- rnmt (RNA (guanine-7-) methyltransferase): enables, IEA; ISS; IBA
